# coronary artery morphogenesis

Organism: Bos taurus
Source: Gene Ontology annotations
Aspect: biological process
Evidence codes: IEA electronic annotation

The process in which the anatomical structures of coronary arteries are generated and organized. Coronary arteries are blood vessels that transport blood to the heart muscle.

Genes annotated directly (2):
- LRP2 (LDL receptor related protein 2): involved in, IEA
- NOTCH1 (notch receptor 1): involved in, IEA

Identifier: GO:0060982
Parent terms: is a artery morphogenesis; is a coronary vasculature morphogenesis
